# congenital disorder of glycosylation Ir

Organism: Drosophila melanogaster
Source: Alliance of Genome Resources disease annotations
Evidence codes: IEA electronic annotation

A congenital disorder of glycosylation I that is characterized by failure to thrive, developmental delay, hypotonia, strabismus and hepatic dysfunction and has material basis in compound heterozygous mutation in the DDOST gene on chromosome 1p36.

Associated genes (1):
- Ost48 (Oligosaccharyltransferase 48kD subunit): implicated via orthology, IEA based on DDOST (Hsa)

Identifier: DOID:0080569
Synonyms: CDG1R; congenital disorder of glycosylation 1R; congenital disorder of glycosylation type 1R; congenital disorder of glycosylation, type Ir; DDOST-congenital disorder of glycosylation
Parent terms: is a congenital disorder of glycosylation type I; is a autosomal recessive disease
